# dibenzo-p-dioxin metabolic process

Organism: Rattus norvegicus
Source: Gene Ontology annotations
Aspect: biological process
Evidence codes: IDA direct assay; IEP expression pattern; ISO sequence orthology

The chemical reactions and pathways involving dibenzo-p-dioxin, a substance composed of two benzene rings linked by two ether bonds. Dibenzo-p-dioxins are generated as by-products in the manufacturing of herbicides, insecticides, fungicides, paper pulp bleaching, and in incineration, and can accumulate in milk and throughout the food chain, creating significant health concern.

Genes annotated directly (6):
- Srd5a2 (steroid 5 alpha-reductase 2): involved in, IEP PMID:11222880
- Ccl5 (C-C motif chemokine ligand 5): involved in, IEP PMID:20059583
- Cyp1a1 (cytochrome P450, family 1, subfamily a, polypeptide 1): involved in, IDA PMID:12464257
- Cyp1a2 (cytochrome P450, family 1, subfamily a, polypeptide 2): acts upstream of or within, ISO
- Cyp11b1 (cytochrome P450, family 11, subfamily b, polypeptide 1): involved in, IEP PMID:16254025
- Prkcb (protein kinase C, beta): involved in, IEP PMID:16797713

Shown not to apply (2):
- Cyp1a1 : acts upstream of or within, ISO
- Cyp1b1 (cytochrome P450, family 1, subfamily b, polypeptide 1): acts upstream of or within, ISO

Identifier: GO:0018894
Synonyms: dibenzo-p-dioxin metabolism; oxanthrene metabolic process; oxanthrene metabolism; phenodioxin metabolic process; phenodioxin metabolism
Parent terms: is a small molecule metabolic process
Child terms with annotated genes: dibenzo-p-dioxin catabolic process (1)
